Organism: Schizosaccharomyces pombe
Source: Gene Ontology annotations
Aspect: biological process
Further genes annotated only to more specific terms: 4353
Evidence codes: ND no data

Genes annotated directly: involved in, ND (655):
ftm1, SPOM_SPAC513.02, SPOM_SPAC25B8.18, SPOM_SPBC18E5.09C, SPOM_SPBC26H8.13C, SPOM_SPBC1773.04, SPOM_SPBC1348.15, SPOM_SPCC70.08C, wdr44, SPOM_SPAC3G6.07, fsh2, SPOM_SPAC22H10.08, kin17, SPOM_SPCC594.02C, mug114, SPOM_SPCC1620.12C, pmp3, SPOM_SPAC6G10.10C, SPOM_SPCC24B10.18, SPOM_SPCC1739.08C, SPOM_SPAC1952.04C, cmr2, SPOM_SPBC354.04, ftm4, SPOM_SPAC2E1P3.01,
spp41, yme2, ftm2, SPOM_SPBPB7E8.02, SPOM_SPAC18G6.12C, SPOM_SPAC14C4.04, SPOM_SPAC683.03, SPOM_SPAC16E8.05C, SPOM_SPAC922.06, SPOM_SPBC1348.01, hsp9, SPOM_SPBPB2B2.08, SPOM_SPBC119.16C, SPOM_SPBC14F5.01, pmp31, cbh1, SPOM_SPBC20F10.02C, SPOM_SPBC16H5.14C, meu34, SPOM_SPAC1782.02C, mug147, SPOM_SPAC3H8.04, ecm14, mcp3, mug4,
SPOM_SPAC16E8.18, SPOM_SPBC3B8.06, SPOM_SPAC22H10.02, SPOM_SPAC1687.07, mug95, mug133, SPOM_SPAC56F8.15, SPOM_SPBC685.03, mug129, SPOM_SPCC1393.12, SPOM_SPBC146.02, SPOM_SPCC70.04C, SPOM_SPBC28E12.02, dbl6, SPOM_SPAC5H10.05C, SPOM_SPAC19B12.07C, isp7, SPOM_SPBPB2B2.18, mug57, SPOM_SPAC1805.14, SPOM_SPAC750.07C, SPOM_SPAC22F8.03C, SPOM_SPBC21D10.08C, mug98, SPOM_SPAC31A2.10,
SPOM_SPAC630.07C, SPOM_SPAC637.03, lmb1, SPOM_SPAC694.02, SPOM_SPBPB10D8.02C, SPOM_SPAC521.03, SPOM_SPAPJ691.02, SPOM_SPAC23C4.04C, iss9, btb1, SPOM_SPCC622.01C, pal1, SPOM_SPAC4G9.22, mug115, SPOM_SPAC3G6.05, SPOM_SPBC21C3.12C, SPOM_SPCC1795.12C, SPOM_SPAC9.02C, psg1, pof15, SPOM_SPAC23C11.07, SPOM_SPCC70.10, snx12, SPOM_SPAC688.12C, prl46,
SPOM_SPAC29E6.09, SPOM_SPCC320.06, SPOM_SPBC725.03, SPOM_SPBC18E5.01, mug157, SPOM_SPAC750.06C, SPOM_SPAC27F1.10, SPOM_SPBC1271.08C, SPOM_SPAC27E2.01, SPOM_SPCC4B3.06C, cdb4, mug73, aes1, SPOM_SPCC4G3.03, mug125, cqd1, SPOM_SPBC16A3.02C, cts2, aif1, vps68, SPOM_SPAC1B3.06C, mug62, SPOM_SPCC1259.16, SPOM_SPBC29A3.21, SPOM_SPAC8E11.10,
tam10, SPOM_SPBC21C3.14C, obr1, SPOM_SPBC1271.07C, SPOM_SPCC663.15C, SPOM_SPBC25B2.03, dbs2, mug70, SPOM_SPAC630.04C, SPOM_SPCPB16A4.06C, meu43, SPOM_SPCC794.16, duc2, SPOM_SPAC750.01, ftm7, meu15, wwm1, mug72, mac1, mug28, smp2, wwm3, SPOM_SPAC9G1.07, SPOM_SPCC4G3.12C, cmc4,
mug58, SPOM_SPAC212.04C, aim41, mug162, SPOM_SPAPB1A10.08, SPOM_SPAP27G11.14C, alo1, SPOM_SPAC17H9.06C, ddr48, SPOM_SPCC737.04, cfh4, mug10, SPOM_SPCC584.03C, meu26, SPOM_SPAC4A8.06C, SPOM_SPAC8C9.04, SPOM_SPAC869.01, SPOM_SPBC800.12C, mde5, SPOM_SPCC1322.09, SPOM_SPAC323.04, gyp51, abp2, mdm31, ubp12,
SPOM_SPCC736.02, srr1, SPOM_SPAC10F6.14C, SPOM_SPAC4A8.02C, SPOM_SPCC569.04, SPOM_SPAC959.06C, SPOM_SPBP8B7.31, mde6, SPOM_SPCC162.02C, SPOM_SPACUNK4.15, SPOM_SPBC1778.07, SPOM_SPBC1685.04, SPOM_SPBC23G7.10C, SPOM_SPAC18B11.03C, SPOM_SPAC11D3.10, SPOM_SPCC736.13, mug123, mmf1, ppm1, SPOM_SPCC569.06, opa3, SPOM_SPAPB18E9.04C, SPOM_SPAC3H1.08C, SPOM_SPBC577.11, SPOM_SPCC622.03C,
SPOM_SPAC8F11.08C, SPOM_SPAC977.15, SPOM_SPCC16A11.03C, SPOM_SPBC16H5.12C, SPOM_SPAC13G7.09C, mug191, SPOM_SPAC17A5.19, sdg1, SPOM_SPAC1039.03, SPOM_SPCC1620.13, SPOM_SPAC1B3.20, SPOM_SPAC17A5.05C, SPOM_SPAC607.07C, mug68, SPOM_SPCP31B10.02, SPOM_SPBC887.08, cbh2, mug166, SPOM_SPAC607.06C, mug113, SPOM_SPBC20F10.03, mug122, SPOM_SPCC5E4.10C, SPOM_SPBPB21E7.02C, SPOM_SPAC212.08C,
hhy1, SPOM_SPBC19G7.18C, SPOM_SPCC1235.01, SPOM_SPAC2C4.08, SPOM_SPCC126.11C, SPOM_SPCC1884.01, adg2, SPOM_SPBC25B2.08, meu27, hry1, tpp2, SPOM_SPAC23D3.17, SPOM_SPAC27E2.14, SPOM_SPAC6B12.14C, rbd4, uvi15, SPOM_SPCC16A11.15C, SPOM_SPAC11D3.02C, SPOM_SPAC56E4.07, SPOM_SPBC428.10, mug15, aim18, mug153, SPOM_SPAC17A2.11, mug151,
SPOM_SPAC186.07C, new25, SPOM_SPAC30C2.08, SPOM_SPAC27D7.09C, SPOM_SPAC688.16, SPOM_SPAC2C4.09, ish1, SPOM_SPCC1259.08, smp4, nab3, mug35, SPOM_SPCC191.03C, SPOM_SPCC132.03, SPOM_SPAC22A12.14C, SPOM_SPAC458.02C, SPOM_SPAC7D4.08, mug121, SPOM_SPAC607.02C, SPOM_SPAC7D4.13C, SPOM_SPCC622.07, tam8, meu6, SPOM_SPBC2A9.14, SPOM_SPBP35G2.04C, SPOM_SPAC23C4.09C,
SPOM_SPCC191.10, SPOM_SPAC1B3.08, arv1, SPOM_SPAC6G9.01C, SPOM_SPBCPT2R1.01C, SPOM_SPAC977.03, SPOM_SPBC30D10.14, ppk27, SPOM_SPBC16G5.06, SPOM_SPBC1703.09, SPOM_SPBC1347.09, SPOM_SPAC513.04, txc1, SPOM_SPAC11D3.03C, SPOM_SPBC31F10.17C, wwm2, SPOM_SPCC622.15C, mrz1, asn2, SPOM_SPAC5H10.03, SPOM_SPAC23A1.14C, SPOM_SPAC24H6.08, SPOM_SPAC750.08C, SPOM_SPAC652.01, SPOM_SPAC15A10.07,
SPOM_SPAC11D3.16C, sdu1, caf16, mug130, ypp1, SPOM_SPBC13E7.07, SPOM_SPCC191.06, mug97, SPOM_SPBC21C3.15C, SPOM_SPAC25B8.12C, btb2, SPOM_SPAC212.12, SPOM_SPBC1709.03, mug168, SPOM_SPCC777.03C, SPOM_SPCC126.12, ftm6, mug30, SPOM_SPBC11C11.06C, SPOM_SPBC21B10.02, SPOM_SPBC3B8.08, SPOM_SPBC1604.16C, SPOM_SPAC977.05C, SPOM_SPCC569.03, SPOM_SPBCPT2R1.03,
eti1, scn3, SPOM_SPBC215.11C, rds1, SPOM_SPAC869.09, mug109, SPOM_SPBP8B7.26, SPOM_SPBC651.07, knh2, mug37, SPOM_SPAC926.06C, SPOM_SPBC216.03, SPOM_SPAC17A2.07C, mmf2, mlo2, SPOM_SPBC1709.16C, ibp1, meu25, mug33, SPOM_SPBC23G7.14, SPOM_SPAC27D7.11C, mug24, mug150, smp1, SPOM_SPBC1A4.11C,
SPOM_SPBP19A11.02C, SPOM_SPAC22E12.18, SPOM_SPBC530.07C, SPOM_SPAPB24D3.06C, SPOM_SPBC21B10.15, SPOM_SPAC1B2.06, SPOM_SPAC1952.10C, dhm2, yps1, SPOM_SPBC1348.04, SPOM_SPBCPT2R1.04C, SPOM_SPCC297.06C, pbr1, rnf13, SPOM_SPCC330.03C, SPOM_SPBP4H10.14C, slt1, SPOM_SPAC23H3.04, pxa1, mug16, SPOM_SPCC1494.08C, rvb1, aah2, SPOM_SPBC1A4.04, SPOM_SPAC27E2.11C,
prl65, meu7, mat3-Mi, ppk1, SPOM_SPAC30C2.03, hpz1, SPOM_SPAC959.11, SPOM_SPAPB17E12.09, ucp12, SPOM_SPAC1952.08C, mug126, SPOM_SPAC688.03C, SPOM_SPCC645.12C, wdr7, SPOM_SPBC12C2.01C, SPOM_SPAC26F1.08C, meu31, SPOM_SPBC651.04, SPOM_SPAC25B8.08, SPOM_SPAPB1A10.13, meu1, cfh2, mug176, mug105, SPOM_SPAC15E1.02C,
mug94, asr1, new22, SPOM_SPAC14C4.10C, xpa1, SPOM_SPAC1565.03, ptf1, dbl7, SPOM_SPCC1682.06, pga2, SPOM_SPAC10F6.15, SPOM_SPBC1E8.03C, vip1, odr1, SPOM_SPBC17G9.12C, mug132, SPOM_SPBC30B4.09, SPOM_SPAC186.02C, SPOM_SPAC664.13, pby1, SPOM_SPAPB2B4.07, SPOM_SPBC713.09, SPOM_SPAC57A7.05, SPOM_SPBC21B10.08C, SPOM_SPCC1494.01,
SPOM_SPAC22G7.03, SPOM_SPBC1348.07, sec15, SPOM_SPAC1782.12C, SPOM_SPAC6F6.19, meu23, cfh1, ceo2, SPOM_SPACUNK4.17, SPOM_SPBC21C3.06, dca7, kex1, SPOM_SPAC1071.13, SPOM_SPCC757.02C, SPOM_SPBPB2B2.05, knh3, SPOM_SPBC12C2.04, mug112, htr11, dbl1, miy1, ubp11, gem1, SPOM_SPBC14F5.10C, mug74,
ess1, hob2, SPOM_SPBC428.15, SPOM_SPAC9E9.04, cum1, set8, sym1, SPOM_SPBPB7E8.01, SPOM_SPAC18G6.13, SPOM_SPBC3H7.05C, dpe1, SPOM_SPAC56F8.12, sxa1, SPOM_SPCC794.15, SPOM_SPBC557.02C, SPOM_SPAC222.17, mug117, ubp4, spo12, SPOM_SPAC869.04, mug100, SPOM_SPAC23G3.05C, SPOM_SPAC4H3.04C, ubp5, SPOM_SPAPB1A11.03,
nce101, rmr1, mix17, mug146, SPOM_SPBC25B2.10, tam13, SPOM_SPCC576.02, omt2, mug65, SPOM_SPAC22A12.17C, rhs1, psg2, SPOM_SPAC212.03, SPOM_SPBC405.02C, SPOM_SPCC1450.12, SPOM_SPCC569.01C, SPOM_SPBC30D10.05C, ucp6, stp1, asi1, cyp9, SPOM_SPBP4H10.07, SPOM_SPAC750.03C, SPOM_SPCC61.05, SPOM_SPBC27B12.07,
SPOM_SPAC23C11.06C, ftm5, SPOM_SPACUNK4.09, SPOM_SPAC26H5.09C, adg1, SPOM_SPAC11D3.19, SPOM_SPCC594.03, SPOM_SPBC1348.06C, SPOM_SPAC27F1.05C, SPOM_SPAC186.06, SPOM_SPCC550.08, SPOM_SPBC685.08, SPOM_SPBC1198.03C, SPOM_SPBC17A3.08, tam5, SPOM_SPAPB1E7.01C, urg3, cbm1, ppk9, SPOM_SPAPB1A10.05, SPOM_SPBC800.14C, sfk1, pnu1, SPOM_SPAC16C9.01C, fap2,
SPOM_SPBC1348.09, yak3, SPOM_SPBC13G1.15C, nat2, SPOM_SPAC926.02, rmt2, SPOM_SPAC4H3.16, fap1, ema19, SPOM_SPAC9.11, SPOM_SPCC24B10.03, SPOM_SPBC2A9.03, SPOM_SPCC162.03, mug163, SPOM_SPCC622.02, mug143, tam12, SPOM_SPAC1786.04, mug160, SPOM_SPAC11D3.04C, SPOM_SPBP23A10.17, ftm3, SPOM_SPAP11E10.01, knh4, SPOM_SPAC1705.02,
mug103, tea5, SPOM_SPAC31G5.21, tam11, SPOM_SPBPB2B2.14C, SPOM_SPAC7D4.05, SPOM_SPBC115.03, SPOM_SPAC683.02C, SPOM_SPBP4H10.18C, nnt1, SPOM_SPAPB24D3.08C, chs2, SPOM_SPCC569.02C, SPOM_SPBC8E4.05C, SPOM_SPBC660.17C, SPOM_SPAPJ695.01C, SPOM_SPCC417.12, SPOM_SPBPB2B2.15, SPOM_SPAC24B11.07C, SPOM_SPAC977.06, SPOM_SPBC18E5.10, SPOM_SPAC824.03C, SPOM_SPBC106.03, SPOM_SPAC18B11.09C, mug108,
SPOM_SPBC1604.03C, SPOM_SPAPB24D3.07C, SPOM_SPBC83.12, meu18, SPOM_SPAC57A10.07, SPOM_SPBC18E5.08, SPOM_SPCC895.08C, SPOM_SPAC11D3.01C, SPOM_SPBC14C8.11C, SPOM_SPBPB2B2.07C, rtc5, nca2, rvb2, SPOM_SPBC1539.02, SPOM_SPAC23H4.21, tvp15, erm2, mug2, SPOM_SPAC1F7.10, SPOM_SPAC32A11.02C, SPOM_SPAC144.01, mug177, but2, SPOM_SPCP20C8.02C, SPOM_SPBC8D2.11,
SPOM_SPBC1773.03C, hpz2, SPOM_SPBC21.03C, SPOM_SPBC337.11, SPOM_SPBC15C4.06C, SPOM_SPBC4B4.12C, SPOM_SPAC3A11.11C, SPOM_SPAC23H4.05C, SPOM_SPBC24C6.09C, SPOM_SPCC1919.04, SPOM_SPAC23H4.13C, SPOM_SPBPB2B2.19C, SPOM_SPCC11E10.09C, mix23, SPOM_SPCC191.01, mug131, SPOM_SPAC212.01C, ubp1, SPOM_SPCC584.16C, SPOM_SPBC15D4.08C, SPOM_SPAC227.17C, SPOM_SPAC694.04C, hua1, SPOM_SPCP20C8.01C, SPOM_SPBC18H10.18C,
SPOM_SPBC1604.12, ubp16, SPOM_SPAC977.18, SPOM_SPCC338.18, SPOM_SPCC1919.07, mug8, SPOM_SPCC24B10.06, dpe2, SPOM_SPAC6C3.03C, SPOM_SPAC4F10.17, dpc13, SPOM_SPCC569.09, SPOM_SPAC922.04, SPOM_SPCC777.06C, ppp16, mug45, mug110, mug128, SPOM_SPCC622.06C, SPOM_SPBC36.11, mtl3, SPOM_SPCC4F11.03C, SPOM_SPAC13C5.04, ppk8, SPOM_SPCC126.01C,
ubp7, SPOM_SPBC337.02C, adh8, SPOM_SPAC1F12.06C, SPOM_SPCC306.11

GO term: biological_process
A biological process is the execution of a genetically-encoded biological module or program. It consists of all the steps required to achieve the specific biological objective of the module. A biological process is accomplished by a particular set of molecular functions carried out by specific gene products (or macromolecular complexes), often in a highly regulated manner and in a particular temporal sequence.
Identifier: GO:0008150
Synonyms: biological process; physiological process
Child terms with annotated genes: cellular process (4246); reproductive process (292); developmental process (91); growth (2); homeostatic process (135); response to stimulus (746); localization (1048); biological process involved in intraspecies interaction between organisms (14); biological regulation (1112); detoxification (109)
